L-ornithine import across plasma membrane
Macaca mulatta, Gene Ontology annotations

The directed movement of L-ornithine from outside of a cell, across the plasma membrane and into the cytosol.

Identifier: GO:0097640
Synonyms: L-ornithine import into cell
Parent terms: is a amino acid import across plasma membrane; is a L-ornithine transmembrane transport
Aspect: biological process
Evidence codes: IEA electronic annotation

Genes annotated directly (1):
- SLC7A3 (solute carrier family 7 member 3): involved in, IEA
